PMC9445128-Table1.DOCX-1-AEBP1 AEBP1
Homo sapiens, Enrichr library Rummagene transcription factors

Study: PMC9445128
Set type: gene sets mined from supplementary tables of open-access papers
Resource: https://rummagene.com/

Genes (36):
- MATN1 (matrilin 1)
- MGP (matrix Gla protein)
- COL3A1 (collagen type III alpha 1 chain)
- GAS6 (growth arrest specific 6)
- SPOCK2 (SPARC (osteonectin), cwcv and kazal like domains proteoglycan 2)
- NTN1 (netrin 1)
- THBS1 (thrombospondin 1)
- ASPN (asporin)
- COL6A1 (collagen type VI alpha 1 chain)
- COCH (cochlin)
- MFAP2 (microfibril associated protein 2)
- LTBP1 (latent transforming growth factor beta binding protein 1)
- ECM2 (extracellular matrix protein 2)
- COL4A5 (collagen type IV alpha 5 chain)
- COL14A1 (collagen type XIV alpha 1 chain)
- POSTN (periostin)
- IGFBP5 (insulin like growth factor binding protein 5)
- ESM1 (endothelial cell specific molecule 1)
- DMBT1 (deleted in malignant brain tumors 1)
- SLIT3 (slit guidance ligand 3)
- LAMC1 (laminin subunit gamma 1)
- LAMA5 (laminin subunit alpha 5)
- TSKU (tsukushi, small leucine rich proteoglycan)
- VWF (von Willebrand factor)
- SRPX (sushi repeat containing protein X-linked)
- PXDN (peroxidasin)
- COL8A2 (collagen type VIII alpha 2 chain)
- COL19A1 (collagen type XIX alpha 1 chain)
- IGFALS (insulin like growth factor binding protein acid labile subunit)
- FGL2 (fibrinogen like 2)
- TINAGL1 (tubulointerstitial nephritis antigen like 1)
- KERA (keratocan)
- NDNF (neuron derived neurotrophic factor)
- COMP (cartilage oligomeric matrix protein)
- OMD (osteomodulin)
- FBN2 (fibrillin 2)
